Organism: Homo sapiens
Source: Harmonizome dataset HPO Gene-Disease Associations
Set type: phenotype
Association: gene-phenotype associations by mapping disease genes to disease phenotypes
Measurement: association by data aggregation

Genes (11):
- AKT1 (AKT serine/threonine kinase 1)
- CCBE1 (collagen and calcium binding EGF domains 1)
- COL18A1 (collagen type XVIII alpha 1 chain)
- FAT4 (FAT atypical cadherin 4)
- IDH1 (isocitrate dehydrogenase (NADP(+)) 1)
- IDH2 (isocitrate dehydrogenase (NADP(+)) 2)
- PTEN (phosphatase and tensin homolog)
- PTH1R (parathyroid hormone 1 receptor)
- SOX18 (SRY-box transcription factor 18)
- TSC1 (TSC complex subunit 1)
- TSC2 (TSC complex subunit 2)

Gene set: lymphangioma
Link: http://compbio.charite.de/hpoweb/showterm?id=HP:0100764
